hematopoietic stem cell differentiation (GO:0060218)
Mus musculus, miEAA, GO Annotations indirect mature

microRNAs (61):
mmu-let-7b-5p mmu-miR-107-3p mmu-miR-1187 mmu-miR-1192 mmu-miR-1199-5p mmu-miR-124-3p mmu-miR-125b-1-3p mmu-miR-126a-3p mmu-miR-126a-5p mmu-miR-133a-3p mmu-miR-138-5p mmu-miR-145a-5p mmu-miR-146a-5p mmu-miR-146b-5p mmu-miR-150-5p mmu-miR-15a-5p mmu-miR-16-5p mmu-miR-181a-5p mmu-miR-1904 mmu-miR-195a-5p mmu-miR-1a-3p mmu-miR-204-5p mmu-miR-210-3p mmu-miR-214-3p mmu-miR-27a-3p
mmu-miR-297b-3p mmu-miR-297b-5p mmu-miR-29a-3p mmu-miR-3065-5p mmu-miR-3076-5p mmu-miR-3098-3p mmu-miR-3105-3p mmu-miR-335-3p mmu-miR-340-5p mmu-miR-344d-3p mmu-miR-344e-3p mmu-miR-34a-5p mmu-miR-34b-5p mmu-miR-362-5p mmu-miR-410-3p mmu-miR-425-5p mmu-miR-429-3p mmu-miR-449a-5p mmu-miR-466a-5p mmu-miR-466d-5p mmu-miR-466e-5p mmu-miR-466f-3p mmu-miR-466i-5p mmu-miR-466k mmu-miR-466l-3p
mmu-miR-466l-5p mmu-miR-466p-5p mmu-miR-467f mmu-miR-493-3p mmu-miR-495-3p mmu-miR-497a-5p mmu-miR-503-5p mmu-miR-669b-5p mmu-miR-669f-3p mmu-miR-7b-5p mmu-miR-9-5p
